Structure: MSaaaappa
Species: Caenorhabditis elegans
Database: Alliance of Genome Resources curated wild-type expression
Description: embryonic cell
Identifier: WBbt:0005918
Parent terms: is a apoptotic cell; is a embryonic cell

Genes expressed here (2):
- elt-6 (Transcription factor elt-6): (Nematoda Life Stage, in situ reporter) PMID:11532911
- egl-18 (Putative transcription factor egl-18): (Nematoda Life Stage, in situ reporter) PMID:11532911
